mitochondrial membrane fission
Candida dubliniensis CD36, Gene Ontology annotations

A process that is carried out at the cellular level which results in the separation of a single continuous mitochondrial membrane into two membranes and contributes to mitochondrial fission.

Identifier: GO:0090149
Synonyms: membrane fission involved in mitochondrial fission; mitochondrial membrane scission
Parent terms: is a membrane fission; part of mitochondrial fission
Aspect: biological process
Evidence codes: IEA electronic annotation

Genes annotated directly (1):
- DNM1 (dynamin-related GTPase): acts upstream of or within, IEA
